# SCF ubiquitin ligase complex

Organism: Candida parapsilosis CDC317
Source: Gene Ontology annotations
Aspect: cellular component
Evidence codes: IEA electronic annotation

A ubiquitin ligase complex in which a cullin from the Cul1 subfamily and a RING domain protein form the catalytic core; substrate specificity is conferred by a Skp1 adaptor and an F-box protein. SCF complexes are involved in targeting proteins for degradation by the proteasome. The best characterized complexes are those from yeast and mammals (with core subunits named Cdc53/Cul1, Rbx1/Hrt1/Roc1).

Genes annotated directly (1):
- RUB1 (NEDD8 family protein): part of, IEA

Further genes annotated to more specific terms (4):
- CDC53 (cullin)
- HRT1 (SCF ubiquitin ligase complex subunit)
- SKP1 (SCF ubiquitin ligase subunit)
- UBC4 (E2 ubiquitin-conjugating protein)

Identifier: GO:0019005
Synonyms: CDL1 complex; CRL1 complex; Cul1-RING ubiquitin ligase complex; cullin-RING ligase 1; SCF complex; Skp1/Cul1/F-box protein complex
Parent terms: is a cullin-RING ubiquitin ligase complex
Child terms with annotated genes: nuclear SCF ubiquitin ligase complex (4)
